Organism: Drosophila melanogaster
Source: Gene Ontology annotations
Aspect: molecular function
Evidence codes: IBA biological aspect of ancestor; IEA electronic annotation; ISS sequence or structural similarity

Genes annotated directly (1):
- Pfrx (6-phosphofructo-2-kinase): enables, IEA; ISS; IBA

GO term: fructose-2,6-bisphosphate 2-phosphatase activity
Catalysis of the reaction: D-fructose 2,6-bisphosphate + H2O = D-fructose-6-phosphate + phosphate.
Identifier: GO:0004331
Parent terms: is a sugar-phosphatase activity
